# Crossed Polydactyly, Type I

Organism: Rattus norvegicus
Source: Rat Genome Database disease ontology annotations
Evidence codes: ISO sequence orthology

Genes annotated directly (1):
- Gli3 (GLI family zinc finger 3): ISO PMID:16874813

Identifier: DOID:9007878
Parent terms: is a polydactyly
